# autosomal recessive spinocerebellar ataxia 7

Organism: Rattus norvegicus
Source: Alliance of Genome Resources disease annotations
Evidence codes: IEA electronic annotation

An autosomal recessive cerebellar ataxia that is characterized by onset of progressive gait difficulties, eye movement abnormalities, and dysarthria in the first or second decade of life and that has material basis in compound heterozygous mutation in the TPP1 gene on chromosome 11p15.

Associated genes (1):
- Tpp1 (tripeptidyl peptidase 1): implicated via orthology, IEA based on TPP1 (Hsa)

Identifier: DOID:0080059
Synonyms: childhood-onset autosomal recessive slowly progressive spinocerebellar ataxia; SCAR7
Parent terms: is a autosomal recessive cerebellar ataxia
